Organism: Danio rerio
Source: Gene Ontology annotations
Aspect: cellular component
Evidence codes: IBA biological aspect of ancestor; IEA electronic annotation; ISS sequence or structural similarity

Genes annotated directly (7):
- jarid2b (jumonji and AT-rich interaction domain containing 2b): part of, ISS
- kmt2bb: part of, IBA
- hcfc2 (host cell factor C2): part of, IBA
- ash2l: part of, IEA
- kmt2a: part of, IEA; IBA
- wdr5 (WD repeat domain 5): part of, IEA
- hcfc1b (host cell factor C1b): part of, IBA

Further genes annotated to more specific terms (32):
kdm6ba, eed, bod1l1, prpf31, kdm6a, rbbp4, setd1a, kmt2d, aebp2, dpy30, chd8, kmt2ca, tex10, phf20a, ezh1, ruvbl2, kdm6bb, setd1ba, kmt2cb, wdr82, max, rbbp5, pagr1, kdm6al, suz12a,
suz12b, rnf2, ezh2, phf20b, setd1bb, rbbp7, ruvbl1

GO term: histone methyltransferase complex
A multimeric complex that is able to catalyze the addition of methyl groups to histone proteins.
Identifier: GO:0035097
Parent terms: is a methyltransferase complex; is a nuclear protein-containing complex; part of nucleoplasm
Child terms with annotated genes: ESC/E(Z) complex (9); MLL1/2 complex (9); MLL3/4 complex (8); Set1C/COMPASS complex (8)
